Relations of Homo sapiens APBB2 in MSigDB transcription factor motif sets, through Pathway Commons

APBB2 has its expression controlled by LEF1; MYOD1; REPIN1; SMAD3; STAT5A; TCF3.